oogenesis (GO:0048477)
Caenorhabditis elegans, WormEnrichr library GO Biological Process GeneRIF Predicted zscore

Set type: genes predicted for the term from their co-expression with genes already linked to it

Genes (200):
abi-1 acs-13 aka-1 ani-2 B0432.8 C06A1.4 C08F8.3 C14B1.7 C16C8.12 C27C12.3 C27D9.1 C50B6.3 C50E3.5 C50F2.2 cbd-1 cdc-25.1 cdc-48.1 cec-10 ced-3 cey-2 cey-3 cgh-1 chl-1 chs-1 clk-2
cpb-3 cpg-1 cpg-4 cye-1 cyp-31A3 D1044.6 daz-1 deps-1 dgtr-1 dna-2 duo-1 ect-2 egg-1 egg-2 egg-3 egg-4 egg-6 elli-1 ent-5 F02E8.4 F19B10.5 F23D12.2 F25G6.9 F26G1.1 F31F6.1
F31F6.2 F31F6.3 F33G12.3 F45F2.10 F46B6.5 F54E12.2 F55A11.7 F56C9.6 gfat-2 gla-3 gld-1 gld-3 gld-4 gldi-5 glh-2 gln-5 glp-1 gon-14 gyg-2 H04D03.2 H05L14.2 H31G24.3 hcp-1 him-6 hop-1
hpo-40 hrde-1 ifet-1 ima-1 ima-2 ints-2 inx-22 K09E3.7 K11H3.4 K11H3.8 K12D12.5 kca-1 klc-1 klp-19 lotr-1 M01F1.8 maph-1.2 marc-3 meg-1 memi-1 memi-2 memi-3 mex-1 mex-5 mex-6
mina-1 mip-1 mip-2 mre-11 mrp-4 mrp-7 msh-6 mut-7 natc-1 nefr-1 nemp-1 nfx-1 nmy-2 nos-1 nos-3 npp-14 npp-9 ntl-2.2 oma-2 oops-1 orc-1 parp-1 perm-1 pgap-1 pid-5
plk-1 plk-2 plk-3 pold-1 prg-1 ptr-2 puf-10 puf-11 puf-3 puf-5 puf-6 puf-7 puf-8 pup-2 R04D3.3 R06C7.2 R07B7.2 R119.1 rad-54.L rcor-1 rev-3 rga-3 rme-2 rmh-1 rnp-8
rpn-2 rskn-1 rtel-1 samp-1 sep-1 smc-6 snpc-1.2 spn-4 sqv-5 such-1 sumv-1 sun-1 syp-5 T07C4.3 T11G6.5 T12C9.7 T13F2.6 T19B4.5 T21B10.3 T22D1.5 T23H2.3 T24D1.3 tbc-2 tbcd-1 uba-1
ubxn-6 ufd-3 usip-1 W05F2.6 W06B4.1 wago-1 wago-4 wdr-5.3 wee-1.3 wrn-1 xnd-1 xpf-1 Y43E12A.3 Y56A3A.16 Y57A10A.31 Y59A8B.21 Y65A5A.2 zif-1 zim-3 zipt-7.1 ZK616.5 ZK973.1 zwl-1 zyg-11 zyg-9
